Organism: Homo sapiens
Source: Harmonizome dataset COMPARTMENTS Curated Protein Localization Evidence Scores
Set type: cellular component
Association: protein-cellular component associations by integrating evidence from manual literature curation
Measurement: association by literature curation

Genes (60):
- SERPINA5 (serpin family A member 5)
- TREML1 (triggering receptor expressed on myeloid cells like 1)
- SPARC (secreted protein acidic and cysteine rich)
- STXBP1 (syntaxin binding protein 1)
- STXBP3 (syntaxin binding protein 3)
- VPS33B (VPS33B late endosome and lysosome associated)
- THBS2 (thrombospondin 2)
- SELP (selectin P)
- VWF (von Willebrand factor)
- ALDOA (aldolase, fructose-bisphosphate A)
- ALB (albumin)
- KNG1 (kininogen 1)
- CLU (clusterin)
- PPBP (pro-platelet basic protein)
- HGF (hepatocyte growth factor)
- SERPINE1 (serpin family E member 1)
- TGFB3 (transforming growth factor beta 3)
- SERPING1 (serpin family G member 1)
- TGFB2 (transforming growth factor beta 2)
- CD9 (CD9 molecule)
- VEGFD (vascular endothelial growth factor D)
- SERPINA1 (serpin family A member 1)
- PROS1 (protein S)
- F8 (coagulation factor VIII)
- F5 (coagulation factor V)
- THBS1 (thrombospondin 1)
- EGF (epidermal growth factor)
- A2M (alpha-2-macroglobulin)
- SRGN (serglycin)
- PLG (plasminogen)
- GAS6 (growth arrest specific 6)
- TGFB1 (transforming growth factor beta 1)
- LEFTY2 (left-right determination factor 2)
- TMSB4X (thymosin beta 4 X-linked)
- CFD (complement factor D)
- IGF1 (insulin like growth factor 1)
- IGF2 (insulin like growth factor 2)
- FGB (fibrinogen beta chain)
- FGA (fibrinogen alpha chain)
- FGG (fibrinogen gamma chain)
- ITGB3 (integrin subunit beta 3)
- ACTN4 (actinin alpha 4)
- ACTN1 (actinin alpha 1)
- ACTN2 (actinin alpha 2)
- TIMP1 (TIMP metallopeptidase inhibitor 1)
- PF4 (platelet factor 4)
- APP (amyloid beta precursor protein)
- SERPINF2 (serpin family F member 2)
- FN1 (fibronectin 1)
- VEGFB (vascular endothelial growth factor B)
- VEGFC (vascular endothelial growth factor C)
- VEGFA (vascular endothelial growth factor A)
- HRG (histidine rich glycoprotein)
- CD36 (CD36 molecule (CD36 blood group))
- MMRN1 (multimerin 1)
- PDGFB (platelet derived growth factor subunit B)
- PDGFA (platelet derived growth factor subunit A)
- F13A1 (coagulation factor XIII A chain)
- ITGA2B (integrin subunit alpha 2b)
- SERPINE2 (serpin family E member 2)

Set: platelet alpha granule
A secretory organelle found in blood platelets, which is unique in that it exhibits further compartmentalization and acquires its protein content via two distinct mechanisms: (1) biosynthesis predominantly at the megakaryocyte (MK) level (with some vestigial platelet synthesis) (e.g. platelet factor 4) and (2) endocytosis and pinocytosis at both the MK and circulating platelet levels (e.g. fibrinogen (Fg) and IgG). (Gene Ontology, GO_0031091)
